TG(20:3(5Z,8Z,11Z)/16:1(9Z)/18:4(6Z,9Z,12Z,15Z))
Homo sapiens, Harmonizome dataset HMDB Metabolites of Enzymes

Link: http://www.hmdb.ca/metabolites/HMDB51025
Set type: metabolite
Association: protein-metabolite associations by manual literature curation
Measurement: association by literature curation

Genes (34):
APOA1 APOA4 APOA5 APOB APOC3 APOE CD36 CEL CES1 CETP CPT1A CPT1B CPT2 DGAT1 DGAT2 LIPA LIPC LIPE LIPF LIPG LPL MGLL MOGAT1 MOGAT2 MOGAT3
MTTP P4HB PLB1 PNLIP PNLIPRP1 PNLIPRP2 PNPLA3 PNPLA4 SLC27A1
